Organism: Drosophila melanogaster
Source: Alliance of Genome Resources curated wild-type expression

Genes expressed here (2):
- Cadps (Calcium-dependent secretion activator): (third instar larval stage, immunohistochemistry) PMID:11516399
- Cbp53E (Calbindin 53E): (third instar larval stage, immunohistochemistry) PMID:26167908

Structure: type II bouton
Bouton that displays the smallest presynaptic swellings. The terminals bearing them are very long and the most elaborate of all axon terminal types. In the larva, these boutons contain glutamate and octopamine; in the adult some type II boutons contain the latter.
Identifier: FBbt:00005840
Parent terms: is a NMJ bouton
